Organism: Homo sapiens
Source: Enrichr library MAGMA Drugs and Diseases
Set type: genes mapped to variants associated with a trait
Resource: https://github.com/nybell/drugsets/tree/main/DATA/GENESETS

Genes (9):
ACE, AGTR1, CYP11B2, DOT1L, GPR83, KCNK3, PLEKHJ1, SH2B3, SULT1C3

Set: Candesartan
